Organism: Mus musculus
Source: miEAA, NPInter mature

microRNAs (2):
mmu-miR-6395, mmu-miR-328-3p

microRNA set: NONMMUG001825
